Compound: HONOKIOL
Species: Homo sapiens
Database: Probes & Drugs

Targets (26):
- ACE2 (angiotensin converting enzyme 2): biochemical pActivity 4.77
- ALOX5 (arachidonate 5-lipoxygenase): inhibitor; biochemical pActivity 5.38
- CNR1 (cannabinoid receptor 1): cellular pActivity 5.19
- CNR2 (cannabinoid receptor 2): biochemical pActivity 5.75; cellular pActivity 5.25
- FTL (ferritin light chain): biochemical pActivity 4.8
- GAA (alpha glucosidase): biochemical pActivity 4.45
- GABRA1 (gamma-aminobutyric acid type A receptor subunit alpha1): cellular pActivity 4.24
- GABRA2 (gamma-aminobutyric acid type A receptor subunit alpha2): cellular pActivity 4.33
- GABRA3 (gamma-aminobutyric acid type A receptor subunit alpha3): cellular pActivity 4.28
- GABRA5 (gamma-aminobutyric acid type A receptor subunit alpha5): cellular pActivity 4.63
- GABRB1 (gamma-aminobutyric acid type A receptor subunit beta1): cellular pActivity 4.24
- GABRB2 (gamma-aminobutyric acid type A receptor subunit beta2): cellular pActivity 4.28
- GABRB3 (gamma-aminobutyric acid type A receptor subunit beta3): cellular pActivity 4.22
- GABRG2 (gamma-aminobutyric acid type A receptor subunit gamma2): cellular pActivity 4.12
- KMT2A (lysine methyltransferase 2A): biochemical pActivity 4.95
- MAPT (microtubule associated protein tau): biochemical pActivity 4.75
- MEN1 (menin 1): biochemical pActivity 4.95
- POLB (DNA polymerase beta): biochemical pActivity 4.45
- PTGS1 (prostaglandin-endoperoxide synthase 1): inhibitor; biochemical pActivity 5.75
- PTGS2 (prostaglandin-endoperoxide synthase 2): inhibitor; biochemical pActivity 5.68
- RORC (RAR related orphan receptor C): biochemical pActivity 4.65
- RXRA (retinoid X receptor alpha): cellular pActivity 4.93
- S: biochemical pActivity 4.6
- SIRT3 (sirtuin 3): biochemical pActivity 6.01
- TGR: biochemical pActivity 4.35
- TIMM10 (translocase of inner mitochondrial membrane 10): biochemical pActivity 4.31
